Organism: Mus musculus
Source: Gene Ontology annotations
Aspect: molecular function
Further genes annotated only to more specific terms: 663
Evidence codes: IBA biological aspect of ancestor; IDA direct assay; IEA electronic annotation; IMP mutant phenotype; ISO sequence orthology; ISS sequence or structural similarity

Genes annotated directly (4):
- Fam20b (FAM20B, glycosaminoglycan xylosylkinase): enables, ISS; IBA; IEA; ISO
- G6pc1 (glucose-6-phosphatase catalytic subunit 1): enables, IDA PMID:8407995
- Pdxk (pyridoxal (pyridoxine, vitamin B6) kinase): enables, IMP (part of vitamin B6 metabolic process; occurs in cytosol; has input pyridoxaminium(1+); has output pyridoxamine 5'-phosphate(1-)) PMID:31935373; ISO (part of vitamin B6 metabolic process; occurs in cytosol; has input pyridoxine; has output pyridoxine 5'-phosphate) PMID:238769
- Pomk (protein-O-mannose kinase): enables, ISS; IBA; IEA; ISO

Genes annotated directly: enables, IEA (11):
- Gk5 (glycerol kinase 5)
- Gykl1 (glycerol kinase-like 1)
- Etnk1 (ethanolamine kinase 1)
- Gk (glycerol kinase)
- Galk2 (galactokinase 2)
- Etnk2 (ethanolamine kinase 2)
- Gk2 (glycerol kinase 2)
- Galk1 (galactokinase 1)
- Fggy (FGGY carbohydrate kinase domain containing)
- Adpgk (ADP-dependent glucokinase)
- Pik3c3 (phosphatidylinositol 3-kinase catalytic subunit type 3)

Shown not to apply (1):
- Fam20a (FAM20A, golgi associated secretory pathway pseudokinase): enables, IBA

GO term: phosphotransferase activity, alcohol group as acceptor
Catalysis of the transfer of a phosphorus-containing group from one compound (donor) to an alcohol group (acceptor).
Identifier: GO:0016773
Parent terms: is a transferase activity, transferring phosphorus-containing groups
Child terms with annotated genes: tRNA 2'-phosphotransferase activity (1); NAD+ kinase activity (2); adenylylsulfate kinase activity (2); choline kinase activity (2); dephospho-CoA kinase activity (2); ATP-dependent diacylglycerol kinase activity (11); dolichol kinase activity (1); ethanolamine kinase activity (4); galactokinase activity (2); glycerol kinase activity (4); glycerone kinase activity (1); hexokinase activity (5); ketohexokinase activity (1); mevalonate kinase activity (1); pantothenate kinase activity (3); protein kinase activity (577); pyruvate kinase activity (2); ribokinase activity (1); D-xylulokinase activity (1); phosphofructokinase activity (7); pyridoxal kinase activity (1); sphingosine kinase activity (2); riboflavin kinase activity (1); glycerate kinase activity (1); N-acylmannosamine kinase activity (2); D-ribulokinase activity (1); nucleoside kinase activity (5); N-acetylgalactosamine kinase activity (1); ADP-specific glucokinase activity (1); L-seryl-tRNA(Sec) kinase activity (1); gluconokinase activity (1); acylglycerol kinase activity (2); alkylglycerol kinase activity (3); glucosamine kinase activity (1); glucose-1,6-bisphosphate synthase activity (1); hydroxylysine kinase activity (1); nucleoside phosphotransferase activity (1); fucokinase activity (1); ribosylnicotinamide kinase activity (3); sedoheptulokinase activity (1); triokinase activity (1); polynucleotide 5'-hydroxyl-kinase activity (4); inositol tetrakisphosphate kinase activity (2); inositol trisphosphate kinase activity (5); phosphatidylinositol kinase activity (24); nicotinate riboside kinase activity (3); seryl-selenocysteinyl-tRNA kinase activity (1); protein-ribulosamine 3-kinase activity (2); inositol pentakisphosphate kinase activity (1)
